GO term: regulation of mitochondrial membrane permeability involved in programmed necrotic cell death
Species: Gallus gallus
Database: Gene Ontology annotations
Description: Any regulation of mitochondrial membrane permeability that is involved in programmed necrotic cell death.
Identifier: GO:1902445
Synonyms: regulation of transport across mitochondrial membrane involved in programmed necrotic cell death
Parent terms: is a regulation of mitochondrial membrane permeability; part of programmed necrotic cell death
Aspect: biological process
Evidence codes: IBA biological aspect of ancestor; IEA electronic annotation

Genes annotated directly (1):
- PPIF (peptidylprolyl isomerase F): involved in, IBA; IEA
